Organism: Homo sapiens
Source: Enrichr library lncHUB lncRNA Co-Expression
Set type: genes whose expression correlates most with the named gene across public RNA-seq samples
Resource: https://amp.pharm.mssm.edu/lnchub/

Genes (100):
PERP, GJB6, LYSMD4, LTB4R2, ZNF185, BICD2, KRT5, ANXA8, C22orf23, SPRR1B, PPL, CRYBG2, GPR87, SLC10A6, GJB3, SACK1C, EHBP1L1, FRMD6, CNFN, FABP5, AOPEP, DSG3, YBX3, USH1G, PARD6G,
ZNF750, CSTA, PLA2G4E, TMEM40, AHNAK2, IL20RB, GJB2, SPRR2A, FAT2, IVL, RNF222, MAP3K6, RAET1E, GJB5, KRT6C, LMOD1, FLNA, LYLDT1, TRIM29, DUSP7, IL1RN, IL36RN, PKP1, SFN, KRT6A,
TMEM154, SPRR1A, SERPINB5, DSC3, PGLYRP3, EXOC6B, JPH2, GSDMC, TP63, ASB2, CERS3, KRT3, FANCE, NECTIN1, TRIM7, ARHGAP10, SACK1B, MAPK6, IFFO2, RAET1L, PITX1, NIPAL4, PRRG4, LTB4R, SDR9C7,
TUBB6, TMPRSS11F, DENND2C, ANXA8L1, CLCA2, SPRR2D, KRT14, GBP6, DSC2, SOWAHC, TGM1, GLTP, LYPD3, KRT16, IPPK, TMPRSS11D, TMPRSS11A, A2ML1, MICALL1, PLD2, SACK1G, BNC1, DSP, KRT6B, MAPKBP1

Gene set: CERS3-AS1
